Organism: Caenorhabditis elegans
Source: Alliance of Genome Resources disease annotations
Evidence codes: IEA electronic annotation

Associated genes (1):
- rbr-2 (Lysine-specific demethylase rbr-2): implicated via orthology, IEA based on KDM5C (Hsa)

Disease: descending colon cancer
Identifier: DOID:12190
Synonyms: Ca descending colon; malignant neoplasm of left colon; malignant tumor of descending colon
Parent terms: is a colon cancer
